# methyltransferase cap1 activity

Organism: Homo sapiens
Source: Gene Ontology annotations
Aspect: molecular function
Evidence codes: IBA biological aspect of ancestor; IDA direct assay; IEA electronic annotation

Catalysis of the reaction: a 5'-end (N(7)-methyl 5'-triphosphoguanosine)-ribonucleoside in mRNA or snRNA + S-adenosyl-L-methionine = a 5'-end (N(7)-methyl 5'-triphosphoguanosine)-(2'-O-methyl-ribonucleoside) in mRNA or snRNA + S-adenosyl-L-homocysteine + H+. This activity catalyzes the methylation of the ribose on the first transcribed nucleotide of mRNAs and snRNAs.

Genes annotated directly (2):
- CMTR1 (cap methyltransferase 1): enables, IDA PMID:20713356; IDA PMID:21310715; IEA; IBA
- CMTR2 (cap methyltransferase 2): enables, IBA

Identifier: GO:0004483
Parent terms: is a O-methyltransferase activity; is a RNA methyltransferase activity
